3-Methylcrotonyl-CoA Carboxylase Deficiency Type I
Mus musculus, SMPDB, Enrichment Map gene sets

Identifier: SMP0000237
Note: members projected from human orthologs

Genes (28):
- Abat (4-aminobutyrate aminotransferase)
- Acaa2 (acetyl-CoA acyltransferase 2)
- Acad8 (acyl-Coenzyme A dehydrogenase family, member 8)
- Acadm (acyl-Coenzyme A dehydrogenase, medium chain)
- Acads (acyl-Coenzyme A dehydrogenase, short chain)
- Acadsb (acyl-Coenzyme A dehydrogenase, short/branched chain)
- Acat1 (acetyl-Coenzyme A acetyltransferase 1)
- Aldh2 (aldehyde dehydrogenase 2, mitochondrial)
- Aldh6a1 (aldehyde dehydrogenase family 6, subfamily A1)
- Aox1 (aldehyde oxidase 1)
- Auh (AU RNA binding protein/enoyl-coenzyme A hydratase)
- Bcat1 (branched chain aminotransferase 1, cytosolic)
- Bckdha (branched chain ketoacid dehydrogenase E1, alpha polypeptide)
- Bckdhb (branched chain ketoacid dehydrogenase E1, beta polypeptide)
- Dbt (dihydrolipoamide branched chain transacylase E2)
- Dld (dihydrolipoamide dehydrogenase)
- Echs1 (enoyl Coenzyme A hydratase, short chain, 1, mitochondrial)
- Hibadh (3-hydroxyisobutyrate dehydrogenase)
- Hibch (3-hydroxyisobutyryl-Coenzyme A hydrolase)
- Hmgcl (3-hydroxy-3-methylglutaryl-Coenzyme A lyase)
- Hmgcs2 (3-hydroxy-3-methylglutaryl-Coenzyme A synthase 2)
- Hsd17b10 (hydroxysteroid (17-beta) dehydrogenase 10)
- Ivd (isovaleryl coenzyme A dehydrogenase)
- Mccc1 (methylcrotonoyl-Coenzyme A carboxylase 1 (alpha))
- Mccc2 (methylcrotonoyl-Coenzyme A carboxylase 2 (beta))
- Oxct1 (3-oxoacid CoA transferase 1)
- Pcca (propionyl-Coenzyme A carboxylase, alpha polypeptide)
- Pccb (propionyl Coenzyme A carboxylase, beta polypeptide)
